Organism: Homo sapiens
Source: Harmonizome
curated annotations of genes with biological processes

terpenoid biosynthetic process: FDPS, HMGCS1, HMGCS2
  The chemical reactions and pathways resulting in the formation of terpenoids, any member of a class of compounds characterized by an isoprenoid chemical structure. (Gene Ontology, GO_0016114)
cellular response to ergosterol: DYNAP
  Any process that results in a change in state or activity of a cell (in terms of movement, secretion, enzyme production, gene expression, etc.) as a result of an ergosterol stimulus. (Gene Ontology, GO_1901625)
putrescine catabolic process: PAOX
  The chemical reactions and pathways resulting in the breakdown of putrescine, 1,4-diaminobutane; putrescine is the metabolic precursor of spermidine and spermine. (Gene Ontology, GO_0009447)
negative regulation of glutamate secretion: GRM7, HRH3, TRH
  Any process that stops, prevents, or reduces the frequency, rate or extent of the controlled release of glutamate. (Gene Ontology, GO_0014050)
zygote asymmetric cell division: RGS14
  The division of the zygote into two daughter cells that will adopt developmentally distinct potentials. (Gene Ontology, GO_0010070)
alpha-ketoglutarate transport: SLC13A2, SLC13A5, SLC22A6, SLC25A21
  The directed movement of alpha-ketoglutarate into, out of or within a cell, or between cells, by means of some agent such as a transporter or pore. (Gene Ontology, GO_0015742)
allantois development: BMP5, BMP7
icosanoid catabolic process: CYP4F12, CYP4F2, DPEP1, DPEP2
  The chemical reactions and pathways resulting in the breakdown of icosanoid. (Gene Ontology, GO_1901523)
regulation of antral ovarian follicle growth: ZP3
  Any process that modulates the frequency, rate or extent of antral ovarian follicle growth. (Gene Ontology, GO_2000387)
hypersensitivity: FCER1A
  An inflammatory response to an exogenous environmental antigen or an endogenous antigen initiated by the adaptive immune system. (Gene Ontology, GO_0002524)
riboflavin transport: ABCG2, SLC52A1, SLC52A2, SLC52A3
  The directed movement of riboflavin into, out of or within a cell, or between cells, by means of some agent such as a transporter or pore. Riboflavin (vitamin B2) is a water-soluble B-complex vitamin, converted in the cell to FMN and FAD, cofactors required for the function of flavoproteins. (Gene Ontology, GO_0032218)
positive regulation of action potential: ADRA1D, GBA1, NPS, SCN5A, TRPM4
  Any process that activates or increases the frequency, rate or extent of action potential creation, propagation or termination. This typically occurs via modulation of the activity or expression of voltage-gated ion channels. (Gene Ontology, GO_0045760)
acetyl-CoA catabolic process: ACAT1, NUDT7, NUDT8
  The chemical reactions and pathways resulting in the breakdown of acetyl-CoA, a derivative of coenzyme A in which the sulfhydryl group is acetylated. (Gene Ontology, GO_0046356)
flavonoid catabolic process: LCT
membrane tubulation: CORO1C, CIBAR1, OPA1, TMCC1
  A modification in a plasma membrane resulting in formation of a tubular invagination. (Gene Ontology, GO_0097320)
mitochondrial tryptophanyl-tRNA aminoacylation: WARS2
flavin-containing compound catabolic process: VCP
wybutosine biosynthetic process: LCMT2, TYW2, TYW1, TYW1B, TYW3, TYW5
  The chemical reactions and pathways resulting in the formation of wybutosine, 3H-imidazo[1,2-alpha]purine-7-butanoic acid, 4,9-dihydro- alpha-[(methoxycarbonyl)amino]- 4,6-dimethyl-9-oxo- 3-beta-D-ribofuranosyl methyl ester, a modified nucleoside found in some tRNA molecules. (Gene Ontology, GO_0031591)
blood vessel maturation: ACVRL1, LYL1, RECK, S1PR1
  A developmental process, independent of morphogenetic (shape) change, that is required for a blood vessel to attain its fully functional state. (Gene Ontology, GO_0001955)
negative regulation of metanephros development: ADIPOQ
  Any process that decreases the rate, frequency or extent of metanephros development. Metanephros development is the process whose specific outcome is the progression of the metanephros over time, from its formation to the mature structure. The metanephros is an organ that filters the blood and excretes the end products of body metabolism in the form of urine. (Gene Ontology, GO_0072217)
pyridoxal 5'-phosphate salvage: PDXK
  Any process that generates pyridoxal 5'-phosphate, the active form of vitamin B6, from derivatives of it without de novo synthesis. (Gene Ontology, GO_0009443)
neutrophil-mediated killing of bacterium: AZU1, ELANE, F2, TREM1
  The directed killing of a bacterium by a neutrophil. (Gene Ontology, GO_0070944)
regulation of blood microparticle formation: TNF
  Any process that modulates the frequency, rate or extent of blood microparticle formation. (Gene Ontology, GO_2000332)
FMN metabolic process: RFK
  The chemical reactions and pathways involving FMN, riboflavin 5'-(dihydrogen phosphate), a coenzyme for a number of oxidative enzymes including NADH dehydrogenase. (Gene Ontology, GO_0046444)
ERBB2-EGFR signaling pathway: AREG, EGF, EGFR, ERBB2, EREG, TGFA
phytol metabolic process: ALDH3A2, PECR
  The chemical reactions and pathways involving phytol, (2E,7R,11R)-3,7,11,15-tetramethylhexadec-2-en-1-ol. (Gene Ontology, GO_0033306)
vestibular receptor cell differentiation: GRXCR1
cellular response to L-arginine: CASTOR2, CASTOR3P, CASTOR1
collateral sprouting: APP, BDNF, COBL
  The process in which outgrowths develop from the shafts of existing axons. (Gene Ontology, GO_0048668)
regulation of anaphase-promoting complex-dependent catabolic process: CDC20, CDC20B, CDK2, FZR1, PLK1

Collection: GO Biological Process Annotations 2023
